Organism: Homo sapiens
Source: ChEA3 tissue library, fibroblast
Content: genes co-expressed with the factor in samples of this tissue

Co-expressed genes (300):
ZNF850, ZNF738, MSH6, MSH2, ZNF730, ZNF525, NUP155, ZFP30, ZNF121, ESCO2, ZNF788P, ZNF681, ZNF492, ZNF43, ZNF519, PPM1B, HELLS, SKP2, ATCAY, SACK1F, RAB11FIP4, XRCC2, ZNF431, RAB3IP, H1-3,
ELAVL2, LRPPRC, GLB1L3, KNTC1, ZNF699, ZNF479, NUCKS1, RP11-73B8.2, RP11-255H23.2, GCNT2, CTD-2561J22.2, BNIP3P30, H2BC9, DHRS2, VN1R88P, SLC9A3P2, SYNE2, KNOP1, PLEKHH1, AACSP1, ZNF8, G3BP1, SET, OR7E19P, ZNF90,
G2E3, ZNF723, TTYH1, KLHL23, ZNF99, POLQ, DNAH11, PGAM5, SMYD4, ZNF813, TTF2, NANOG, ZNF675, FOXN2, MIMS1, ZNF620, FZD3, FANCD2, CHAF1B, HLTF, RP11-313J2.1, AC004004.2, ZNF814, WNK3, TPD52,
ZNF676, SFTA3, MEIOB, ZNF253, ARHGAP8, H2BC8, FAM169A, OR7H1P, H2BC18, TICRR, LLGL2, ZNF141, PCDH11X, CORO2A, PAIP2B, BNIP3P31, CECR2, FRG2EP, PAWR, BRIP1, H1-4, MPP7, ZBTB35, ATAD5, OR2L13,
ZNF695, BLM, BNIP3P35, KIF14, ZNF551, ZNF708, CCDC144NL, GJC1, TEX19, PSIP1, ZNF724, ACVR2B, ZNF486, ZNF678, LRATD2, HAUS6, CDCA7L, GINS1, ZNF733P, TSSC2, DNA2, METTL2B, TMPO, ZNF331, USP28,
SPC24, BUB1, H2BC17, SALL3, PIF1, CXADR, FAM221A, H2BC6, LINC02210, ZNF589, RNMT, ORC2, BRWD1, DCP2, SP4, H1-2, DHTKD1, ZGRF1, VASH2, CHEK2, RP5-862P8.2, ANAPC1, SCIMP, ADGRV1, ATP6V0A2,
USP37, C5AR2, RIF1, CRIPTO3, MARK2P11, ZNF257, H2AC13, IKZF3, H2BC27P, PLCXD1, CHEK1, JADE1, TMEM170A, H1-5, EXOSC2, ZIK1, SALL4, CENPF, TMEM97, ZNF841, CCDC88C, SINHCAF, ZFP42, CCDC141, FTCD,
LCK, LIN28A, ZNF107, ZNF729, ZNF679, DEK, JMJD1C, ZNF383, DRAXIN, MCM3, FAM161A, F11R, GNG4, H2AC19, ZNF732, LIFR, MAPKAPK5, GTF2H2, ADCY2, EMC3-AS1, ASRGL1, SPN, CHST6, GRK3, H2BC11,
H2BC5, RNF125, IGF2BP1, ZNF844, NKX2-1, FUT9, ZNF542P, ORC1, KIR3DX1, JARID2, SMG1P1, MYO5C, PKIB, IZUMO1, CCT5, POLR3G, CCDC150, H2BC10, ZNF718, RPS6KA1, IGSF6, ZSCAN2, ZNF98, ZNF626, GINS3,
TET1, RP11-307A17.2, MAP3K9, STRBP, RNFT2, MPHOSPH9, ZNF876P, VWDE, HMGB3, CTD-2554C21.2, RCSD1, NPM1, RBM47, MIS18BP1, ZNF93, PIM2, LRIG2, CCNF, PPAT, NASP, UGT8, TRIM71, DCAF16, ZNF680P1, WDR62,
ICE1, HSP90AB1, ZNF587, XRCC5, ADD2, LIN28B, FHDC1, KIF20B, CBX5, ZNF826P, IGF2BP3, AASS, IPO5P1, ZNF607, FHIP1A, LMNB1, TAF8, CSE1L, CALN1, ACBD7, POU2F1, ARHGEF39, ZNF562, H2AC11, GABRB3,
PPARGC1B, ZBTB8B, P2RY1, PCYT1B, ADGRG2, FUBP1, H2AC8, ZNF382, RIMS3, C5AR1, PASK, L1TD1, ZNF483, PLS1, ZNF727, RPS6KA5, SLC4A8, WDHD1, RRP1B, H3C7, H3C12, PLEKHG4B, PRKX, PLEKHG6, BNIP3P9

Transcription factor: ZNF714 (zinc finger protein 714)
